Compounds and their targets, Probes & Drugs
Organism: Homo sapiens

PD187451: ALOX5 (biochemical pActivity 5.6)
Epocarbazolin-A: ALOX5 (biochemical pActivity 5.62)
PD180718: ALOX5 (biochemical pActivity 5.62)
PD179961: ALOX5 (biochemical pActivity 5.62; cellular pActivity 6.43)
WAY-605462: ALOX5 (biochemical pActivity 5.64); ALDH1A1 (biochemical pActivity 4.5); FTL (biochemical pActivity 4.4)
A-69412: ALOX5 (biochemical pActivity 5.68; cellular pActivity 4.89)
PD186848: ALOX5 (biochemical pActivity 5.69)
LEUKOTRIENE A4: ALOX5 (biochemical pActivity 5.7)
Oleacein: ALOX5 (biochemical pActivity 5.7)
RU-29693: ALOX5 (biochemical pActivity 5.7); PTGS1 (biochemical pActivity 5.75); PTGS2 (biochemical pActivity 5.75)
Myxochelin A: ALOX5 (biochemical pActivity 5.72)
PD180726: ALOX5 (biochemical pActivity 5.75)
CAY10589: ALOX5 (biochemical pActivity 5.7; cellular pActivity 6.0); PTGES (biochemical pActivity 6.19; cellular pActivity 5.56)
ICOMUCRET: ALOX5 (biochemical pActivity 5.84; cellular pActivity 5.14); LTB4R2 (partial agonist; biochemical pActivity 7.52)
ICOMUCRET: ALOX5 (biochemical pActivity 5.84; cellular pActivity 5.14); LTB4R2 (partial agonist; biochemical pActivity 7.52)
SK&F 107649: ALOX5 (biochemical pActivity 5.89)
Cannflavin A: ALOX5 (biochemical pActivity 5.89); PTGES (cellular pActivity 5.75)
N-(4-Ethylphenyl)benzo[d]oxazol-2-amine: ALOX5 (biochemical pActivity 5.92)
Texasin: ALOX5 (biochemical pActivity 5.92)
PD182636: ALOX5 (biochemical pActivity 5.92; cellular pActivity 6.2)
LP117: ALOX5 (biochemical pActivity 5.96)
PD179675: ALOX5 (biochemical pActivity 5.96); PTGS1 (biochemical pActivity 4.03); PTGS2 (biochemical pActivity 4.03)
NAFAZATROM: ALOX5 (biochemical pActivity 5.96; cellular pActivity 5.22)
PD182537: ALOX5 (biochemical pActivity 6.02)
PGS-IN-1: ALOX5 (biochemical pActivity 6.06; cellular pActivity 5.6); PTGS1 (biochemical pActivity 6.96; cellular pActivity 6.82); PTGS2 (biochemical pActivity 6.96; cellular pActivity 6.82)
CAY10606: ALOX5 (biochemical pActivity 6.08; cellular pActivity 6.64); PTGES (cellular pActivity 5.96)
VELIFLAPON: ALOX5 (biochemical pActivity 6.08; cellular pActivity 6.66); HDAC6 (biochemical pActivity 6.18); ALOX5AP (inhibitor; drug target)
PD180716: ALOX5 (biochemical pActivity 6.1)
BW-A137C: ALOX5 (biochemical pActivity 6.11; cellular pActivity 6.34); PTGS1 (biochemical pActivity 4.66); PTGS2 (biochemical pActivity 4.66)
CV-6504: ALOX5 (biochemical pActivity 6.17; cellular pActivity 7.21); TBXAS1 (biochemical pActivity 6.4)
PD183576: ALOX5 (biochemical pActivity 6.18; cellular pActivity 6.28)
PD180653: ALOX5 (biochemical pActivity 6.26); PTGS1 (biochemical pActivity 4.82); PTGS2 (biochemical pActivity 4.82)
PD179860: ALOX5 (biochemical pActivity 6.27); PTGS1 (biochemical pActivity 5.42); PTGS2 (biochemical pActivity 5.42)
JASPAQUINOL: ALOX5 (biochemical pActivity 6.35); ALOX15 (biochemical pActivity 5.62)
PD185687: ALOX5 (biochemical pActivity 6.3; cellular pActivity 5.89)
PD183577: ALOX5 (biochemical pActivity 6.3; cellular pActivity 6.02)
ICI-211965: ALOX5 (biochemical pActivity 6.4)
PD180731: ALOX5 (biochemical pActivity 6.4); PTGS1 (biochemical pActivity 4.58); PTGS2 (biochemical pActivity 4.58)
PD180359: ALOX5 (biochemical pActivity 6.44); PTGS1 (biochemical pActivity 4.75); PTGS2 (biochemical pActivity 4.75)
PD180142: ALOX5 (biochemical pActivity 6.46; cellular pActivity 5.21)
